Disease: Brugada syndrome 6
Species: Homo sapiens
Database: GenCC gene-disease validity submissions
Identifier: MONDO:0013145

Genes (1):
- KCNE3 (potassium voltage-gated channel subfamily E regulatory subunit 3): limited (unknown, Genomics England PanelApp); limited (autosomal dominant, Labcorp Genetics (formerly Invitae)) PMID:18209471

Shown not to apply (1):
- KCNE3 : disputed evidence (autosomal dominant, Ambry Genetics); disputed evidence (unknown, Laboratory for Molecular Medicine); disputed evidence (autosomal dominant, PanelApp Australia) PMID:29959160
